# Autosomal Dominant Vitreoretinochoroidopathy

Organism: Homo sapiens
Source: Harmonizome dataset DisGeNET Gene-Disease Associations
Set type: disease
Association: gene-disease associations curated from genetic association studies
Measurement: genetic association by data aggregation from genome-wide association and other genetic association studies

Genes (8):
BEST1 SRSF1 SRSF2 PLXNA2 SRSF5 ARSF PSMD4 SRSF6

Link: https://www.disgenet.org/browser/0/1/0/C3888099
